Organism: Homo sapiens
Source: Probes & Drugs

Targets (6):
- PLK2 (polo like kinase 2): biochemical pActivity 5.68
- CDK2 (cyclin dependent kinase 2): biochemical pActivity 5.98
- CCNA2 (cyclin A2): biochemical pActivity 5.98
- PLK1 (polo like kinase 1): cellular pActivity 5.6
- PLK3 (polo like kinase 3): biochemical pActivity 7.31
- CCNA1 (cyclin A1): biochemical pActivity 5.98

Compound: PD081795
